Transcription factor: ELK1 (ETS transcription factor ELK1)
Species: Homo sapiens
Database: ChEA3 tissue library, all tissues
Content: genes co-expressed with the factor in samples of this tissue

Co-expressed genes (300):
KLF16, SZRD1, NACC1, U2AF2, PTPA, KHSRP, SCAF1, PLEKHM2, CARM1, NELFB, RAB35, CENPB, PTBP1, PRPF19, CDK16, UPF1, REXO1, LONP1, APH1A, FBXL19, PRRC2A, LRRC59, ATXN7L3, CHERP, USF2,
GRINA, SENP3, AKT1S1, ANKRD52, GNB2, IRAK1, ATXN2L, ZC3H7B, ERF, RAVER1, PPP6R1, CLUH, KDM5C, CLPTM1, SDF4, GANAB, TAOK2, SMG5, UBA1, PRKCSH, SLC4A2, TRAF7, IRF2BP1, UBE2M, ZNF865,
EIF4G1, EIF3B, HNRNPUL1, SART1, EIF4H, SBF1, MAZ, BAG6, TRIM28, TFE3, ZNF598, MAPKAPK2, SCYL1, SEC61A1, SEPTIN9, GATAD2A, CMTR1, DVL1, PES1, RAB5C, ANAPC2, ARF3, ATAD3A, LMNB2, HDGF,
PPP1R14B, ZDHHC5, KLC2, RANGAP1, STRN4, BSG, ZC3H12C, FBRS, VARS1, HNRNPL, XAB2, AKT1, CAPNS1, PKM, GIT1, RAB1B, WDR1, TMEM250, HIRA, CNOT3, GNB1, CCAR2, SF3A2, EEF2, INTS1,
PHRF1, DCAF15, GSK3A, ST3GAL4, TBR1, CHMP4B, CIC, PIP5K1C, UBE2Z, DHX37, MAFG, NUCB1, YKT6, MOGS, TMEM184B, BTBD2, AP3D1, OGFR, RPSAP57, PSMD3, CIZ1, PPP1R12C, MINK1, WDR5, CTDNEP1,
PKN1, CDC37, USP5, AP2M1, POM121, SLC27A4, EMD, HCFC1, AP1S1, CSNK1G2, ZNF768, SUPT6H, DDX54, MTCH1, FBRSL1, NCLN, RNF187, PTPN23, PPP1R9B, SMARCD2, PNPLA6, SCARB1, RUSF1, SREBF2, GIPC1,
RPS2P5, PPIF, SPINDOC, RPS6KA4, INCENP, MYBBP1A, PHF19, DAPK3, SRF, ATN1, ZNF787, NCS1, E2F1, ARHGEF2, FAM168B, SF1, SURF4, TLE5, ISY1-RAB43, SMPD4, FLOT1, UBE2S, SUPT5H, FLII, PRKACA,
RNF40, NFKB2, NCOR2, PRCC, TNIP1, SCRIB, PRR12, DAZAP1, MLLT1, INPPL1, ANXA6, TBC1D9B, LMNA, PIM3, GCN1, ZNF777, ABL1, TMEM259, HNRNPUL2, EIF5A, UBQLN4, TRIP10, AGAP3, H2AX, UBTF,
DOT1L, TPD52L2, HCN2, TATDN2, TICAM1, CHPF2, ATP6V0C, EHD1, TELO2, SGTA, REPIN1, MTA2, SF3B4, RP11-343C2.11, CLCN7, CCDC71, SLC25A23, MAP2K2, NECTIN2, POLRMT, DNM2, PCNX3, NOP9, PTPN1, BTBD6,
PPP3R1, MAPKAP1, NIBAN2, ISOC2, BLTP2, PTGES2, GAS2L1, PTMS, THOP1, NOC2L, SLC1A5, PABPC4, POLD1, GALNT2, KLHDC3, RAD23B, SSRP1, SETD1A, ACTN4, SYMPK, HK1, LMF2, DGKZ, CPSF7, FGFRL1,
ILRUN, SLC52A2, CERS2, ADRM1, ARHGEF11, NDOR1, CDC42BPB, GRAMD1A, EPOP, SBNO2, CAPN15, ATP13A1, SH3BP5L, PFKL, INF2, TRMT61A, YBX1, GOLGA7B, SND1, GNA12, SLC39A7, DRAP1, MGAT4B, USP19, RBM42,
LASP1, PIEZO1, TMEM63B, SRRT, MAF1, WBP2, AGPAT3, TNPO2, MBD3, ARL8A, SF3A1, CRTAP, GNL1, DHCR24, SEC24C, LAMP1, PRPF8, DLST, TAF15, FSCN1, DNAJC5, ENTPD6, SKI, ELF4, ADAM15
